Organism: Homo sapiens
Source: miEAA, miRPathDB KEGG mature

microRNAs (1):
hsa-miR-4531

microRNA set: Histidine metabolism
